# B cell, Fetal liver

Organism: Mus musculus
Source: CellMarker 2.0
Tissue: Fetal liver
Condition: normal

Marker genes (2):
- Cd19 (CD19 antigen): experiment (PMID 32690901)
- Pax5 (paired box 5): experiment (PMID 32690901)

Cell Ontology: CL:0000236
Papers: Comparative analysis of cell lineage differentiation during hepatogenesis in humans and mice at the single-cell transcriptome level. Cell research 2020 (PMID 32690901)
